Organism: Saccharomyces cerevisiae S288C
Source: Gene Ontology annotations
Aspect: biological process
Evidence codes: IBA biological aspect of ancestor; IEA electronic annotation; IMP mutant phenotype; RCA reviewed computational analysis

Genes annotated directly (5):
- PGM2 (phosphoglucomutase PGM2): involved in, RCA
- PGM1 (phosphoglucomutase PGM1): involved in, RCA
- SGA1 (glucan 1,4-alpha-glucosidase): involved in, IMP PMID:11486014; IBA; RCA
- GPH1: involved in, IMP PMID:2657401; IBA; RCA
- GDB1 (bifunctional 4-alpha-glucanotransferase/amylo-alpha-1,6-glucosidase): involved in, IMP PMID:11094287; IEA; IBA; RCA

Further genes annotated to more specific terms (8):
ATG12, ATG18, ATG2, ATG21, ATG3, ATG45, HSV2, SNX4

GO term: glycogen catabolic process
The chemical reactions and pathways resulting in the breakdown of glycogen, a polydisperse, highly branched glucan composed of chains of D-glucose residues.
Identifier: GO:0005980
Synonyms: glycogen breakdown; glycogen catabolism; glycogen degradation; glycogenolysis
Parent terms: is a glycogen metabolic process; is a glucan catabolic process
Child terms with annotated genes: glycophagy (8)
